Organism: Homo sapiens
Source: KEA3, HIPPIE library
Content: binding partners from HIPPIE

Interacting proteins (51):
- HEXIM1 (HEXIM P-TEFb complex subunit 1)
- ELOA (elongin A)
- RNF4 (ring finger protein 4)
- SNW1 (SNW domain containing 1)
- EWSR1 (EWS RNA binding protein 1)
- TRIM24 (tripartite motif containing 24)
- POLR2A (RNA polymerase II subunit A)
- ACAA1 (acetyl-CoA acyltransferase 1)
- PCGF1 (polycomb group ring finger 1)
- PAXIP1 (PAX interacting protein 1)
- LASP1 (LIM and SH3 protein 1)
- RRS1 (regulator of ribosome synthesis 1)
- RNPS1 (RNA binding protein with serine rich domain 1)
- MGMT (O-6-methylguanine-DNA methyltransferase)
- PIN1 (peptidylprolyl cis/trans isomerase, NIMA-interacting 1)
- VPS51 (VPS51 subunit of GARP complex)
- KRT85 (keratin 85)
- RBM39 (RNA binding motif protein 39)
- LARP7 (La ribonucleoprotein 7, transcriptional regulator)
- PRPF4 (pre-mRNA splicing tri-snRNP complex factor PRPF4)
- RPL14 (ribosomal protein L14)
- CDK20 (cyclin dependent kinase 20)
- CLK1 (CDC like kinase 1)
- WDR77 (WD repeat domain 77)
- CDK13 (cyclin dependent kinase 13)
- CDC73 (cell division cycle 73)
- ZNF2 (zinc finger protein 2)
- IPPK (inositol-pentakisphosphate 2-kinase)
- ESR2 (estrogen receptor 2)
- FGF8 (fibroblast growth factor 8)
- PLEC (plectin)
- BCLAF1 (BCL2 associated transcription factor 1)
- BARD1 (BRCA1 associated RING domain 1)
- ELAVL1 (ELAV like RNA binding protein 1)
- RPS14 (ribosomal protein S14)
- CCNK (cyclin K)
- SRRM2 (serine/arginine repetitive matrix 2)
- PRPF40A (pre-mRNA processing factor 40A)
- SUPT16H (SPT16 homolog, facilitates chromatin remodeling subunit)
- ZNF606 (zinc finger protein 606)
- HERC2 (HECT and RLD domain containing E3 ubiquitin protein ligase 2)
- PAF1 (PAF1 component of Paf1/RNA polymerase II complex)
- JUN (Jun proto-oncogene, AP-1 transcription factor subunit)
- SUMO1 (small ubiquitin like modifier 1)
- CDX1 (caudal type homeobox 1)
- RPL37A (ribosomal protein L37a)
- CDK9 (cyclin dependent kinase 9)
- KRT32 (keratin 32)
- SUMO2 (small ubiquitin like modifier 2)
- SRPK2 (SRSF protein kinase 2)
- EGLN3 (egl-9 family hypoxia inducible factor 3)

Kinase: CDK12 (cyclin dependent kinase 12)
